PBX3 (PBX homeobox 3)
Homo sapiens, ChEA3 tissue library, skin

Content: genes co-expressed with the factor in samples of this tissue

Co-expressed genes (300):
TBX3, FUT8, DSEL, SRGAP1, FNIP1, SSTR1, GRIK2, MYLK, HECW2, SGIP1, DCLK2, AC008522.1, NRP1, TLE4, KCNA7, RP11-192H23.4, FMN2, GOSR1, CACNA1C, NUCLEOLINP1, RP11-253M7.3, METTL21A, PPP1R26P1, DAB2, ACBD7,
WEE1, HECW1, RP11-644F5.10, EIF4BP5, AC063976.7, SAMD11P1, RNF115, SLC38A9, MEIS1, SEC22B, RP11-567G24.1, CYP3A43, C15orf40, MT-ND5, MTND4P12, MTCYBP18, FEZ2, RP11-451F14.1, ABRAXAS1, PROSER3, DPYSL2, DUSP28, DNAJB7, NIBAN3, ZNF7,
PRKCA, XKR9, POU5F1P4, MYADM, TSSC2, DDR2, A1BG, LRRC34, AC012513.4, GALR1, FRRS1L, TUBB3P2, ADAM3A, FGF5, ORC6, SEMA5A, CATSPERB, AHRR, PDGFC, ATG12, ARHGAP22, SOCS5, SAPCD2P3, RP11-286N22.8, PSG4,
FCAR, ZKSCAN3, KRT18P57, CDKL5, LILRA2, MAB21L1, SVOP, GSG1, YBX1P4, FAM114A1, SYNJ2, RP11-229P13.2, BCL2L15, AC110926.4, ASB18, PPP1CB, CREB3L2, SAR1A, RP11-974F13.5, HNRNPRP1, PDE7B, TTC16, RPS18P13, ZNF556, KCNMA1,
TMEM263, HOXA13, TYRO3P, RP11-1J11.1, RAP1B, PTEN, LRTOMT, CDC42EP3P1, GOLIM4, AFG2A, ARID5B, TRHDE, ANKMY2, TBX5, LRRC57, TERT, RPS16P9, FKBP1C, ZNF175, SATB2, RP11-274J7.3, DACT3, VMP1, DFFB, RP11-804M7.1,
PCDH18, AMDHD1, CD160, ZNF382, HYPK, MYT1L, KLB, PDE1C, TSC22D2, ZNHIT6, ZNF674, CRYZL1, NAV1, CRX, NCMAP, SCN3B, SLC7A14, RBM7, SLC22A20P, KIAA1549L, IAH1, DOCK5, PTGR3, RP11-124D2.7, TSPAN5,
FHIP2A, EEF1A1P8, AK3P5, RP11-454F8.2, PGAM1P5, CRIM1, PRXL2C, CDC42P3, FAP, RGMB, UBE2W, RP11-153I24.5, HAMP, TCF23, KAT6B, GLIPR1L2, PTBP2, RP5-1000K24.2, LUM, EEF1GP1, CENPL, ZEB1, CERKL, POLN, PCDHGA8,
RP3-403A15.5, SEPTIN7, FAM204CP, ADH5P3, P2RX5-TAX1BP3, RPS6P20, LA16C-431H6.6, DNAAF6, MARCKS, SLC26A8, MIER1, FBXO24, WHAMMP3, HNRNPA1P14, EEF1A1P33, ACTG1P11, ACTG1P2, PHKG1, RP11-397P13.6, CTD-2301A4.3, HERC2P8, CDC42EP3, FAM161A, ETF1P2, TBL1XR1,
RP11-566K19.12, FRMD6, PSPN, RP11-58E21.1, OTOA, CTB-75G16.1, WNT5A, PRPSAP1, LMO7, CFAP97D1, AC016712.1, XKR5, SYNJ2BP, HERC2P5, GPR37L1, BBS5, KCNN2, EID3, SCN11A, KCNK3, PRICKLE2, AC018738.2, DNAJC22, ZNF785, RP11-153M7.3,
BRD7P4, MACIR, CSTL1, CCDC198, ZFX, TLK1, REV3L, ABHD17AP3, SEPTIN7P2, XRRA1, CTCFL, SLC51A, MTCL1, CDC42BPA, SLIRP-OT1, MPIG6B, FAM153CP, RP11-169L17.3, MINAR2, RGS17, SHROOM3, MBD5, LRRC49, RP11-208P4.1, TERB1,
DTWD1, ORAI2, ZNF665, FBLN7, SLA2, ZIM3, AAK1, CA5A, RASEF, C5AR2, ZNF774, EML6, RP11-468E2.4, SLC25A2, PDCD6IPP2, NPFFR1, TMEM35A, PDE4C, AL049794.1, CTB-167G5.6, G6PC1, ZNF766, ABT1P1, SPIB, AP4S1,
SPRED3, TMEM106A, NUDT6, ZNF8, NR1I3, RAD1, CTD-2063L20.1, SEC31A, MKRN9P, CACUL1, BAG2, SAG, WHAMM, ZNF843, MKX, LYL1, HMGB1P8, RP11-307A17.2, RP11-44D5.1, MT-CYB, LIX1L, SSBP2, ZHX3, RP11-395C17.1, MAP3K12
